# Abnormality Of The Pons

Organism: Homo sapiens
Source: Harmonizome dataset DisGeNET Gene-Disease Associations
Set type: disease
Association: gene-disease associations curated from genetic association studies
Measurement: genetic association by data aggregation from genome-wide association and other genetic association studies

An abnormality of the pons. (Human Phenotype Ontology, HP_0007361)

Genes (7):
POMT1, FKRP, LARGE1, PIGA, POMT2, SACS, GMPPB

Link: https://www.disgenet.org/browser/0/1/0/C4024905
